microRNA set: MIR857
Organism: Arabidopsis thaliana
Source: miEAA, miRBase Family precursor

microRNAs (1):
ath-MIR857
